# Urinary obstruction

Organism: Homo sapiens
Source: Enrichr library PheWeb 2019
Set type: genes mapped to variants associated with a trait
Resource: http://pheweb.sph.umich.edu/

Genes (20):
- OR5P3 (olfactory receptor family 5 subfamily P member 3)
- ARK2N (arkadia (RNF111) N-terminal like PKA signaling regulator 2N)
- PTPRC (protein tyrosine phosphatase receptor type C)
- ANO4 (anoctamin 4)
- CYP4A11 (cytochrome P450 family 4 subfamily A member 11)
- CLINT1 (clathrin interactor 1)
- LCE2B (late cornified envelope 2B)
- DIAPH2 (diaphanous related formin 2)
- RAB7A (RAB7A, member RAS oncogene family)
- EPHA5 (EPH receptor A5)
- COL27A1 (collagen type XXVII alpha 1 chain)
- LSAMP (limbic system associated membrane protein)
- ADAMTS17 (ADAM metallopeptidase with thrombospondin type 1 motif 17)
- LMF1 (lipase maturation factor 1)
- CSMD1 (CUB and Sushi multiple domains 1)
- AC093802.1
- API5 (apoptosis inhibitor 5)
- SEMA4D (semaphorin 4D)
- AADACL3 (arylacetamide deacetylase like 3)
- GALR1 (galanin receptor 1)
